positive regulation of podosome assembly (GO:0071803)
Homo sapiens, miEAA, GO Annotations indirect mature

microRNAs (130):
- hsa-let-7b-5p
- hsa-miR-1-3p
- hsa-miR-1207-5p
- hsa-miR-1237-3p
- hsa-miR-1247-3p
- hsa-miR-1248
- hsa-miR-125b-5p
- hsa-miR-130a-3p
- hsa-miR-133a-3p
- hsa-miR-133a-5p
- hsa-miR-133b
- hsa-miR-143-3p
- hsa-miR-145-5p
- hsa-miR-17-3p
- hsa-miR-17-5p
- hsa-miR-184
- hsa-miR-185-3p
- hsa-miR-187-3p
- hsa-miR-1908-5p
- hsa-miR-1909-3p
- hsa-miR-1915-3p
- hsa-miR-19a-3p
- hsa-miR-200b-3p
- hsa-miR-203a-3p
- hsa-miR-2115-5p
- hsa-miR-214-3p
- hsa-miR-221-3p
- hsa-miR-24-3p
- hsa-miR-299-3p
- hsa-miR-29a-3p
- hsa-miR-29b-3p
- hsa-miR-29c-3p
- hsa-miR-30a-5p
- hsa-miR-30b-5p
- hsa-miR-30c-5p
- hsa-miR-30d-5p
- hsa-miR-30e-5p
- hsa-miR-3180
- hsa-miR-3180-3p
- hsa-miR-3180-5p
- hsa-miR-3196
- hsa-miR-326
- hsa-miR-335-5p
- hsa-miR-34a-5p
- hsa-miR-3619-5p
- hsa-miR-3652
- hsa-miR-3662
- hsa-miR-3663-3p
- hsa-miR-3919
- hsa-miR-4265
- hsa-miR-4279
- hsa-miR-4283
- hsa-miR-4284
- hsa-miR-429
- hsa-miR-4296
- hsa-miR-4322
- hsa-miR-4430
- hsa-miR-4446-3p
- hsa-miR-4489
- hsa-miR-4492
- hsa-miR-4498
- hsa-miR-4505
- hsa-miR-452-5p
- hsa-miR-4533
- hsa-miR-454-5p
- hsa-miR-4649-3p
- hsa-miR-4656
- hsa-miR-4673
- hsa-miR-4681
- hsa-miR-4685-5p
- hsa-miR-4691-5p
- hsa-miR-4705
- hsa-miR-4706
- hsa-miR-4707-5p
- hsa-miR-4722-5p
- hsa-miR-4731-5p
- hsa-miR-4736
- hsa-miR-4747-5p
- hsa-miR-4749-5p
- hsa-miR-4763-3p
- hsa-miR-4770
- hsa-miR-4772-3p
- hsa-miR-4804-5p
- hsa-miR-5001-5p
- hsa-miR-5008-5p
- hsa-miR-501-3p
- hsa-miR-502-3p
- hsa-miR-5088-5p
- hsa-miR-5196-5p
- hsa-miR-519d-5p
- hsa-miR-520a-3p
- hsa-miR-520a-5p
- hsa-miR-525-5p
- hsa-miR-539-5p
- hsa-miR-5787
- hsa-miR-583
- hsa-miR-604
- hsa-miR-6085
- hsa-miR-6088
- hsa-miR-647
- hsa-miR-6501-3p
- hsa-miR-663a
- hsa-miR-6721-5p
- hsa-miR-6722-3p
- hsa-miR-6746-3p
- hsa-miR-6762-3p
- hsa-miR-6764-5p
- hsa-miR-6784-3p
- hsa-miR-6787-5p
- hsa-miR-6792-3p
- hsa-miR-6792-5p
- hsa-miR-6801-5p
- hsa-miR-6802-3p
- hsa-miR-6805-5p
- hsa-miR-6813-5p
- hsa-miR-6816-5p
- hsa-miR-6837-5p
- hsa-miR-6842-3p
- hsa-miR-6846-5p
- hsa-miR-6848-5p
- hsa-miR-6862-3p
- hsa-miR-6868-3p
- hsa-miR-7113-5p
- hsa-miR-7150
- hsa-miR-7162-3p
- hsa-miR-760
- hsa-miR-761
- hsa-miR-762
- hsa-miR-8063
- hsa-miR-9-5p
